Organism: Bos taurus
Source: Gene Ontology annotations
Aspect: biological process
Evidence codes: IEA electronic annotation; ISS sequence or structural similarity

Genes annotated directly (5):
- SLC17A6 (solute carrier family 17 member 6): involved in, ISS
- TH (tyrosine hydroxylase): involved in, IEA; ISS
- OPN5 (opsin 5): involved in, IEA
- SLC6A3 (solute carrier family 6 member 3): involved in, IEA; ISS
- DRD2 (dopamine receptor D2): involved in, IEA; ISS

GO term: hyaloid vascular plexus regression
The developmental process in which the hyaloid vascular plexus is destroyed as a part of its normal progression.
Identifier: GO:1990384
Parent terms: is a anatomical structure regression; part of camera-type eye development
